Set: medulla
Species: Homo sapiens
Database: Harmonizome dataset GeneRIF Biological Term Annotations
Set type: biological term
Association: gene-biological term associations from literature-supported statements describing functions of genes
Measurement: association by literature curation

Genes (41):
GABRB1, HTR2A, STAR, OPHN1, ESR2, ESR1, ACE2, GPHN, GHRL, AGT, IGFBP5, SLC9A3, NDUFV1, AICDA, IDH1, MGMT, KCNQ2, VIPR1, SGMS1, GABRA1, SLC6A4, RET, IVL, CASP3, ADM,
MC1R, DSCAM, GFAP, AGTR1, NPFFR2, UTS2, NOS2, POLG, S100A4, MICA, FGFR2, TLR2, PHOX2B, TLR4, HTR1A, CCR7
